Malignant melanoma of choroid
Homo sapiens, Enrichr library DisGeNET

Set type: genes associated with a disease
Resource: https://www.disgenet.org

Genes (15):
BAP1, BRAF, CYSLTR2, FGF2, GNA11, GNAQ, MARCKS, PERP, PNPLA2, PRRT2, S100A1, S100B, SERPINF1, SF3B1, TP53
